Organism: Drosophila melanogaster
Source: FlyEnrichr library GO Biological Process GeneRIF
Set type: genes linked to the term through PubMed papers that mention both

Genes (15):
- pn (prune)
- 192347
- DCP1 (Decapping protein 1)
- sesB (stress-sensitive B)
- Gdap1 (Gdap1)
- Marf (Mitochondrial assembly regulatory factor)
- sals (sarcomere length short)
- TFAM (mitochondrial transcription factor A)
- yki (yorkie)
- Pink1 (PTEN-induced putative kinase 1)
- Lrrk (Leucine-rich repeat kinase)
- park (parkin)
- Opa1 (Optic atrophy 1)
- Lis-1 (Lissencephaly-1)
- Nmnat (Nicotinamide mononucleotide adenylyltransferase)

Gene set: regulation of mitochondrial fission (GO:0090140)
